# AR (androgen receptor)

Organism: Homo sapiens
Source: ChEA3 tissue library, circulatory
Content: genes co-expressed with the factor in samples of this tissue

Co-expressed genes (300):
PIK3C2B, RALGAPA2, GPR146, TMCC3, GJA4, GDF3, NPR1, CALCRL, PRICKLE1, HAPLN3, TSPAN18, EMCN, LRRC4, CEP68, ZNF521, HIP1, SLCO2A1, RTN4RL1, RAMP2, GDPD5, VWFP1, NHSL2, DLL1, SLC30A3, WWTR1,
ZBED3, MMP28, ZNF423, MANSC1, ELK3, APLNR, PLSCR4, CYYR1, ACE, BMP4, PIK3R3, KCTD12, PRCP, NYNRIN, PROCR, LEPR, YTHDC2, GATA3, JCAD, CPXM1, USP51, FOXO1, ACKR4, FAM78A, CAVIN2,
NREP, RPL3P2, RNASE1, SERPINH1P1, ZNF467, KLHL4, GAL3ST3, C1orf226, EPAS1, MYRIP, KLHL13, RUNX1T1, ZNF711, WWC3, VWF, AQP1, ALDH1A2, MYO5C, ASS1P11, ADGRG6, BGN, JPH3, RP11-183G22.1, PCDHB7, SLC44A5,
BTBD7, AC011043.1, ENTPD1, EBF4, NXN, THSD1, SEMA6C, SHE, ARHGAP28, LDB2, HS6ST1P1, LDLRAD3, CLEC14A, ZNF608, POTEF, GUCY1A1, RPL29P3, LPCAT2, TFPI, PLVAP, GASK1B, NKAIN2, FLI1, CLEC3B, RP11-475C16.1,
COL23A1, MMP15, RP11-745A24.2, ADAMTS18, PLXNA4, PDE9A, HOXA11, AHCYL2, SOX4, C5orf67, RPSAP55, CYP4X1, RP11-188I24.1, TSPAN5, ARRB1, NR2F2, CPNE5, ITLN1, RP11-435I10.4, TCN2, TGM2, TNFRSF11A, RBP1, SHROOM4, MMRN2,
GTF2I, RASSF9, AC107983.4, EPHB4, ERG, ADCY4, RPL29P12, ERMP1, VGLL4, TRIM5, AQP5, ACKR3, RFK, ZKSCAN1, MDK, ACTG1P12, ZNF362, FOXC1, ABLIM1, ELMO1, B3GNT3, MAPRE2, RPSAP45, NPPC, NFIB,
F11R, RPL13P12, RAB3C, CASP10, DYNC1I1, LINGO1, RP11-439L8.2, RP11-7D5.2, RPS3AP43, CPE, CTBP2, SPOP, C1QTNF5, ADGRA2, MTMR10, DEGS2, HOXA10, GIPC2, NLGN4Y, BCAM, C17orf58, RPS15AP5, HERC2P2, FLT4, KRT35,
CTTNBP2NL, NRG1, BRD3, BTBD3, STOM, EIF3F, ADGRL1, LIMS1, MATN2, DRC11, KIAA1671, RP11-553P9.1, MTUS1, LYPD6, SERTAD4, SLC40A1, ARHGAP31, EIF4BP7, RP11-680G24.4, PBX2, RAPGEF5, EEF1A1P24, RPL5P8, EEF1A1P22, ART4,
LRRC37A16P, PECAM1, FLRT2, PCMTD1, SHROOM2, MVB12B, MARCKSL1, CCNI, RP3-406A7.1, RPL7P11, SPTAN1, THSD7A, ADAMTS7P1, PLTP, NID1, RP11-159H3.1, RPL9P7, MID2, ZMYND8, HNRNPA3P7, PDPR, RP11-564A8.4, TIE1, SPTLC2, PURG,
CADM4, DAB2IP, MMP24, DCHS1, MAGEH1, RP11-144C15.2, AC016894.1, BFSP1, BMP6, SPNS2, BMPR2, RP11-229A12.2, RASSF10, MAFB, TLE2, RPS4XP22, PPM1D, RTKN, AC111200.7, ZMAT3, TLE3, PHKB, RP11-307I14.2, TRAF7, TSHZ1,
YPEL1, SNX19P2, MED12, EEF1A1P13, CCNJ, TP53INP1, AC073072.7, TTC28, WDR45BP1, OLFML2A, EIF3CL, SNCAIP, KCNN3, HOXA10-HOXA9, RPL10P1, ST6GAL1, PRKCH, CRTAC1, GS1-184P14.2, SKAP2, RPL21P75, ST6GALNAC3, MEX3A, RPL5P9, FAM43A,
PCDHGB7, AFAP1L2, SULF1, DACH1, SLC35E2B, RHOBTB1, RP11-432N13.2, AP000281.1, FGD5, ANKRD46, DDX6P2, TRIM24, BTG2, TPT1, RPL17P26, CCDC88C, EFNB2, RPS10P28, RP11-166J22.1, CADPS2, RHOJ, SNX19P3, AGBL5, HOXA7, ENTREP1
